Disease: autosomal recessive nonsyndromic deafness 106
Species: Rattus norvegicus
Database: Rat Genome Database disease ontology annotations
Description: An autosomal recessive nonsyndromic deafness that has material basis in homozygous mutation in the EPS8L2 gene on chromosome 11p15.
Identifier: DOID:0080261
Synonyms: autosomal recessive deafness 106; DFNB106; EPS8L2-related condition; EPS8L2-related disorders; hearing loss, autosomal recessive 106
Parent terms: is a autosomal recessive nonsyndromic deafness
Evidence codes: ISO sequence orthology

Genes annotated directly (2):
- Eps8 (EGFR pathway substrate 8, signaling adaptor): ISO from ClinVar PMID:25741868
- Eps8l2 (EPS8 signaling adaptor L2): ISO from OMIM; ISO from ClinVar PMID:17576681
